Organism: Homo sapiens
Source: miEAA, NPInter mature

microRNAs (47):
hsa-miR-125b-5p, hsa-miR-1297, hsa-miR-133a-3p, hsa-miR-133b, hsa-miR-182-3p, hsa-miR-205-3p, hsa-miR-218-2-3p, hsa-miR-25-3p, hsa-miR-26a-2-3p, hsa-miR-26b-3p, hsa-miR-27a-3p, hsa-miR-27b-3p, hsa-miR-30c-1-3p, hsa-miR-30c-2-3p, hsa-miR-3121-3p, hsa-miR-3150a-3p, hsa-miR-3170, hsa-miR-32-3p, hsa-miR-330-3p, hsa-miR-335-3p, hsa-miR-33a-3p, hsa-miR-363-3p, hsa-miR-367-3p, hsa-miR-369-3p, hsa-miR-374a-3p,
hsa-miR-374b-3p, hsa-miR-383-5p, hsa-miR-410-3p, hsa-miR-4261, hsa-miR-4292, hsa-miR-4328, hsa-miR-4465, hsa-miR-495-3p, hsa-miR-499a-3p, hsa-miR-500a-3p, hsa-miR-510-5p, hsa-miR-548m, hsa-miR-591, hsa-miR-607, hsa-miR-616-3p, hsa-miR-637, hsa-miR-875-3p, hsa-miR-92a-1-5p, hsa-miR-92b-3p, hsa-miR-93-3p, hsa-miR-936, hsa-miR-96-3p

microRNA set: PPM1H
